GO term: negative regulation of glycogen catabolic process
Species: Sus scrofa
Database: Gene Ontology annotations
Description: Any process that stops, prevents, or reduces the frequency, rate or extent of the chemical reactions and pathways resulting in the breakdown of glycogen.
Identifier: GO:0045818
Synonyms: down regulation of glycogen catabolic process; down-regulation of glycogen catabolic process; downregulation of glycogen catabolic process; negative regulation of glycogen breakdown; negative regulation of glycogen catabolism; negative regulation of glycogen degradation
Parent terms: is a regulation of glycogen catabolic process; is a negative regulation of catabolic process; is a negative regulation of glycogen metabolic process
Regulates: negatively regulates glycogen catabolic process
Aspect: biological process
Evidence codes: IEA electronic annotation

Genes annotated directly (1):
- INS (insulin): involved in, IEA
